prostatic hypertrophy
Mus musculus, Rat Genome Database disease ontology annotations

Increase in constituent cells in the PROSTATE, leading to enlargement of the organ (hypertrophy) and adverse impact on the lower urinary tract function. This can be caused by increased rate of cell proliferation, reduced rate of cell death, or both.

Identifier: DOID:11132
Synonyms: benign prostatic hyperplasia; benign prostatic hypertrophy; prostatic hyperplasia
Parent terms: is a prostate disease
Evidence codes: IDA direct assay; IEP expression pattern; IMP mutant phenotype; ISO sequence orthology

Genes annotated directly (34):
- Myc (Myc proto-oncogene, bHLH transcription factor): treatment, ISO PMID:22684563
- Pten (phosphatase and tensin homolog): IMP PMID:11175795
- Kdr (kinase insert domain protein receptor): ISO PMID:15999482
- Igf1r (insulin-like growth factor I receptor): ISO PMID:9215294
- Casp1 (caspase 1): ISO PMID:16333955
- Gnrh1 (gonadotropin releasing hormone 1): treatment, ISO PMID:22341819
- Pdgfd (platelet-derived growth factor, D polypeptide): disease progression, ISO PMID:22689130
- Srd5a2 (steroid 5 alpha-reductase 2): ISO from CTD PMID:20823678
- Tmprss2 (transmembrane protease, serine 2): ISO PMID:18338334
- Cdk4 (cyclin dependent kinase 4): ISO PMID:17962342
- Rela (Rela proto-oncogene, NFKB subunit): ISO PMID:25546515
- Gstp1 (glutathione S-transferase, pi 1): treatment, ISO PMID:24205794
- Ar (androgen receptor): treatment, ISO PMID:22430536; ISO PMID:24872436
- Pdgfb (platelet derived growth factor subunit B): ISO PMID:22689130
- Ghrh (growth hormone releasing hormone): treatment, ISO PMID:21321192; ISO PMID:22341819
- Fgf7 (fibroblast growth factor 7): IMP PMID:9000125; ISO PMID:11482780; ISO from CTD PMID:14999240
- Bad (BCL2-associated agonist of cell death): ISO PMID:11781193
- Atf4 (activating transcription factor 4): IEP PMID:28988820
- Fgf8 (fibroblast growth factor 8): ISO PMID:10343609
- Casp6 (caspase 6): ISO PMID:15507514
- Il5 (interleukin 5): treatment, ISO PMID:20945403
- Clu (clusterin): ISO PMID:19443575
- Ptgs2 (prostaglandin-endoperoxide synthase 2): ISO PMID:25546515
- Esr2 (estrogen receptor 2 (beta)): treatment, IDA PMID:17068134
- Prl (prolactin): ISO from CTD PMID:2208075
- Nme2 (NME/NM23 nucleoside diphosphate kinase 2): ISO PMID:7693635
- Ccnb1 (cyclin B1): IEP PMID:12670908
- Fadd (Fas associated via death domain): treatment, ISO PMID:27441629
- Il3 (interleukin 3): ISO PMID:20945403
- Cftr (CF transmembrane conductance regulator): ISO PMID:25546515
- Srd5a1 (steroid 5 alpha-reductase 1): severity, ISO PMID:15136785
- Trp73 (transformation related protein 73): ISO PMID:15492805
- Il13 (interleukin 13): ISO PMID:20945403
- Esr1 (estrogen receptor 1 (alpha)): treatment, ISO PMID:24872436

Shown not to apply (1):
- Fgf7 : no association, ISO PMID:9285567
